positive regulation of mitotic cell cycle (GO:0045931)
Caenorhabditis elegans, WormEnrichr library GO Biological Process AutoRIF Predicted zscore

Set type: genes predicted for the term from their co-expression with genes already linked to it

Genes (200):
aagr-1 aagr-3 abce-1 acaa-2 acer-1 aco-2 acox-1.4 acs-1 act-1 act-3 act-5 adh-5 adk-1 ahcy-1 aldo-1 alh-4 alh-6 alh-8 alh-9 alp-1 ampd-1 anmt-2 apy-1 asb-2 asp-1
atn-1 atp-1 atp-2 azin-1 B0272.3 B0303.11 bas-1 bcat-1 bckd-1B C05D12.3 C06A6.4 C16A3.5 C18B2.3 C18B2.5 C23H3.2 C46G7.2 cdap-2 cept-1 clp-1 col-103 col-160 col-42 col-93 col-94 col-98
cor-1 cpna-1 csq-1 cts-1 ctsa-3.1 deb-1 dhcr-24 dlat-1 dlst-1 dnpp-1 dpf-3 dyci-1 eat-6 eelo-2 eif-3.I elo-1 elo-3 emc-1 epic-1 erm-1 exc-15 F07A11.4 F17A9.5 F38B6.4 F40A3.6
F44B9.2 F46H5.3 F47B10.9 famk-1 fum-1 gas-1 gcst-1 gdh-1 gfi-1 gldc-1 glt-1 got-1.2 got-2.2 gpd-2 gpx-2 gsy-1 gta-1 gyg-1 H18N23.2 hpd-1 hpo-34 hrg-11.3 hrg-11.4 idhb-1 idhg-2
ifa-1 immt-1 ipgm-1 ivns-1 K02F3.2 kcc-1 ketn-1 kynu-1 lbp-6 ldp-1 lec-1 lis-1 M01F1.4 mboa-6 mca-1 mdh-1 mel-32 men-1 mlc-1 mlc-2 mop-25.1 mrp-3 mup-2 ncx-1 nduf-11
nduf-9 nep-17 nkb-3 npp-25 nra-4 nuo-1 nuo-5 oatr-1 ogdh-1 paa-1 pam-1 pat-12 pcca-1 pck-2 pcp-3 pdhb-1 pes-9 pfk-1.1 pgk-1 pgm-1 pmt-2 poml-3 pph-5 pqn-22 prdh-1
ptr-21 ptr-24 pyk-2 R04B5.5 R09H10.5 R13H4.2 R31.2 rhr-1 rskn-2 skpo-3 smp-2 snf-3 snx-3 spl-1 sre-13 suca-1 T02G5.7 T02H6.5 T23E7.2 T25B9.9 tkt-1 tnt-2 tpi-1 tric-1B.1 ucr-2.2
unc-15 unc-27 unc-54 upb-1 vha-12 vha-15 vha-16 vha-5 vha-6 W10C8.5 xdh-1 Y16B4A.2 Y37E3.17 Y41D4A.4 Y43F8B.1 Y45F10B.13 Y69A2AR.18 Y7A5A.1 ZC434.9 zig-12 ZK1058.9 ZK1321.4 ZK662.5 ZK809.8 zyx-1
